Organism: Homo sapiens
Source: Harmonizome dataset HMDB Metabolites of Enzymes
Set type: metabolite
Association: protein-metabolite associations by manual literature curation
Measurement: association by literature curation

Genes (34):
- APOA1 (apolipoprotein A1)
- APOA4 (apolipoprotein A4)
- APOA5 (apolipoprotein A5)
- APOB (apolipoprotein B)
- APOC3 (apolipoprotein C3)
- APOE (apolipoprotein E)
- CD36 (CD36 molecule (CD36 blood group))
- CEL (carboxyl ester lipase)
- CES1 (carboxylesterase 1)
- CETP (cholesteryl ester transfer protein)
- CPT1A (carnitine palmitoyltransferase 1A)
- CPT1B (carnitine palmitoyltransferase 1B)
- CPT2 (carnitine palmitoyltransferase 2)
- DGAT1 (diacylglycerol O-acyltransferase 1)
- DGAT2 (diacylglycerol O-acyltransferase 2)
- LIPA (lipase A, lysosomal acid type)
- LIPC (lipase C, hepatic type)
- LIPE (lipase E, hormone sensitive type)
- LIPF (lipase F, gastric type)
- LIPG (lipase G, endothelial type)
- LPL (lipoprotein lipase)
- MGLL (monoglyceride lipase)
- MOGAT1 (monoacylglycerol O-acyltransferase 1)
- MOGAT2 (monoacylglycerol O-acyltransferase 2)
- MOGAT3 (monoacylglycerol O-acyltransferase 3)
- MTTP (microsomal triglyceride transfer protein)
- P4HB (prolyl 4-hydroxylase subunit beta)
- PLB1 (phospholipase B1)
- PNLIP (pancreatic lipase)
- PNLIPRP1 (pancreatic lipase related protein 1)
- PNLIPRP2 (pancreatic lipase related protein 2 (gene/pseudogene))
- PNPLA3 (patatin like domain 3, 1-acylglycerol-3-phosphate O-acyltransferase)
- PNPLA4 (patatin like domain 4, phospholipase and triacylglycerol lipase)
- SLC27A1 (solute carrier family 27 member 1)

Gene set: TG(24:1(15Z)/22:2(13Z,16Z)/20:3n6)
Link: http://www.hmdb.ca/metabolites/HMDB52241
